TG(22:2(13Z,16Z)/16:0/18:4(6Z,9Z,12Z,15Z))
Homo sapiens, Harmonizome dataset HMDB Metabolites of Enzymes

Link: http://www.hmdb.ca/metabolites/HMDB54365
Set type: metabolite
Association: protein-metabolite associations by manual literature curation
Measurement: association by literature curation

Genes (34):
PNLIP CD36 APOC3 CETP LIPG CPT2 APOA5 MGLL PNLIPRP2 LIPA MOGAT1 LIPE SLC27A1 APOA1 CEL DGAT1 CPT1B PNPLA4 CPT1A PLB1 MOGAT3 APOA4 MTTP LPL PNLIPRP1
CES1 PNPLA3 APOB APOE LIPC P4HB LIPF MOGAT2 DGAT2
